# WAY-313191

Organism: Homo sapiens
Source: Probes & Drugs

Targets (4):
- AMPC: biochemical pActivity 6.25
- FTL (ferritin light chain): biochemical pActivity 4.45
- LEF: biochemical pActivity 5.0
- TSHR (thyroid stimulating hormone receptor): biochemical pActivity 4.4
